Relations of Homo sapiens PTBP1 in curated interaction databases, through Pathway Commons

PTBP1 interacts with AAR2 (BioGRID) [PMID 28515276]; ABCA10 (HPRD) [PMID 11003644]; ABCA9 (HPRD) [PMID 11003644]; ABCF1 (BioGRID) [PMID 22863883]; ACAT1 (BioGRID) [PMID 26344197]; ACE2 (BioGRID) [PMID 36057605]; ADARB1 (BioGRID) [PMID 32433965]; AGR2 (BioGRID) [PMID 30575818]; AHCY (IntAct) [PMID 28877994]; AICDA (BioGRID) [PMID 34983926]; AIMP1 (BioGRID) [PMID 22863883]; AIMP2 (BioGRID) [PMID 22863883, 35546148]; AJUBA (BioGRID) [PMID 33961781]; AMIGO2 (BioGRID) [PMID 26344197]; ANKRD55 (BioGRID) [PMID 31620119]; ANLN (BioGRID) [PMID 31586073]; AP4S1 (HPRD) [PMID 16051233]; APBB1 (BioGRID) [PMID 16055720]; APP (BioGRID) [PMID 21832049]; AR (BioGRID) [PMID 35785414]; ARF1 (BioGRID) [PMID 35831314]; ARL16 (BioGRID) [PMID 35844135]; ARRB2 (IntAct/BioGRID) [PMID 17620599]; ASXL1 (BioGRID) [PMID 32683582]; ASXL2 (BioGRID) [PMID 36180891].
PTBP1 interacts with ATF1 (BioGRID) [PMID 26344197]; ATG16L1 (BioGRID) [PMID 30196744]; ATP1A1 (BioGRID) [PMID 35681168]; ATP5F1A (BioGRID) [PMID 26344197]; ATP5F1B (BioGRID) [PMID 26344197]; ATP5F1C (BioGRID) [PMID 26344197]; BAG1 (BioGRID) [PMID 34428256]; BAG5 (BioGRID) [PMID 32850835]; BAP1 (BioGRID) [PMID 35446349]; BIRC3 (BioGRID) [PMID 30948266]; BMI1 (IntAct/BioGRID) [PMID 24457600, 34316702]; BMP4 (BioGRID) [PMID 27684187]; BRCA1 (BioGRID) [PMID 26831064]; BRD4 (BioGRID) [PMID 31239290, 35987950]; BRD7 (BioGRID) [PMID 30940648]; BRF1 (BioGRID) [PMID 30413534]; BTF3 (BioGRID) [PMID 33644029]; BTRC (BioGRID) [PMID 36199071]; C14orf119 (BioGRID) [PMID 35271311]; CALCOCO2 (IntAct/BioGRID/HPRD) [PMID 16189514]; CAND1 (IntAct/BioGRID) [PMID 21145461]; CANX (BioGRID) [PMID 26344197]; CAPRIN1 (BioGRID/HPRD) [PMID 11060040, 35831314]; CASP3 (HPRD) [PMID 12004072]; CCDC8 (BioGRID) [PMID 24711643].
PTBP1 interacts with CCNF (BioGRID) [PMID 33729478, 36114006]; CCNH (BioGRID) [PMID 26344197]; CDC5L (IntAct/BioGRID) [PMID 20467437]; CDK2 (BioGRID) [PMID 21319273]; CDK7 (BioGRID) [PMID 36042349]; CDK9 (BioGRID) [PMID 26209609]; CELF1 (BioGRID) [PMID 29395067]; CFTR (IntAct) [PMID 29924966, 31324722, 36012204]; CHD3 (BioGRID) [PMID 28977666]; CHD4 (BioGRID) [PMID 28977666]; CHEK1 (BioGRID) [PMID 26344197]; CHMP4C (BioGRID) [PMID 31586073]; CIC (BioGRID) [PMID 29844126]; CIT (BioGRID) [PMID 31586073]; CLP1 (HPRD) [PMID 11060040]; CMTR1 (BioGRID) [PMID 30320910]; COPB2 (BioGRID) [PMID 35271311]; COPS5 (IntAct/BioGRID) [PMID 21145461]; COX15 (IntAct/BioGRID) [PMID 29128334]; CPSF3 (BioGRID) [PMID 35831314]; CPSF6 (BioGRID/HPRD) [PMID 11060040, 35831314]; CPSF7 (BioGRID) [PMID 35831314]; CRY1 (IntAct/BioGRID) [PMID 23133559, 25756610]; CTTN (IntAct/BioGRID) [PMID 28877994, 35831314]; CUL1 (IntAct/BioGRID) [PMID 21145461].
PTBP1 interacts with CUL3 (IntAct/BioGRID) [PMID 21145461, 35563538]; CUL4A (BioGRID) [PMID 32235678]; CUL4B (BioGRID) [PMID 28225217]; CUL5 (IntAct/BioGRID) [PMID 21145461]; CUL7 (BioGRID) [PMID 24711643]; CYLD (BioGRID) [PMID 27591049, 31067453]; DAZL (BioGRID) [PMID 29395067]; DDRGK1 (BioGRID) [PMID 32807901]; DDX17 (BioGRID) [PMID 26344197]; DDX23 (IntAct/BioGRID) [PMID 30021884]; DDX39B (BioGRID) [PMID 27684187]; DDX41 (IntAct) [PMID 25920683]; DHX16 (BioGRID) [PMID 35831314]; DIMT1 (BioGRID) [PMID 22863883, 27684187]; DLD (IntAct/BioGRID) [PMID 29128334]; DNM1L (IntAct/BioGRID) [PMID 29128334]; DNTT (IntAct/BioGRID) [PMID 30021884]; DUSP1 (IntAct/BioGRID) [PMID 31980649]; EED (BioGRID) [PMID 24457600]; EFTUD2 (BioGRID) [PMID 28515276]; EIF2B2 (BioGRID) [PMID 22863883]; EIF4G1 (BioGRID) [PMID 22863883]; EIF4H (BioGRID) [PMID 35831314]; ELAVL1 (IntAct/BioGRID) [PMID 17967866, 22365833, 29395067]; EP300 (BioGRID) [PMID 33742100].
PTBP1 interacts with EPRS1 (BioGRID) [PMID 22863883]; ERCC3 (BioGRID) [PMID 35831314]; ESR1 (BioGRID) [PMID 33731348]; FANCD2 (BioGRID) [PMID 31180492]; FAS (BIND) [PMID 16109372]; FAU (BioGRID) [PMID 22863883]; FBXO6 (BioGRID) [PMID 22268729]; FBXW7 (BioGRID) [PMID 33658012]; FGF11 (BioGRID) [PMID 28027390]; FGFR2 (BioGRID) [PMID 24462114]; FLNA (BioGRID) [PMID 35831314]; FLNB (BioGRID) [PMID 35831314]; FN1 (BioGRID) [PMID 19738201]; FUS (BioGRID/HPRD) [PMID 12581738, 26344197]; FYN (IntAct/BioGRID) [PMID 31980649]; FZR1 (BioGRID) [PMID 33306668]; G3BP1 (BioGRID) [PMID 22863883]; GABARAP (IntAct) [PMID 20562859]; GABARAPL1 (IntAct) [PMID 20562859]; GABARAPL2 (IntAct) [PMID 20562859]; GLDC (BioGRID) [PMID 34244482]; GLI1 (BioGRID) [PMID 31462707]; GRB2 (IntAct) [PMID 12577067, 31585087]; GRB7 (BioGRID) [PMID 32360748]; GSK3A (BioGRID) [PMID 27684187].
PTBP1 interacts with GSK3B (BioGRID) [PMID 30711629]; H3-4 (BioGRID) [PMID 20850016]; H4C1 (BioGRID) [PMID 30804502]; H4C11 (BioGRID) [PMID 30804502]; H4C12 (BioGRID) [PMID 30804502]; H4C13 (BioGRID) [PMID 30804502]; H4C14 (BioGRID) [PMID 30804502]; H4C15 (BioGRID) [PMID 30804502]; H4C16 (BioGRID) [PMID 30804502]; H4C2 (BioGRID) [PMID 30804502]; H4C3 (BioGRID) [PMID 30804502]; H4C4 (BioGRID) [PMID 30804502]; H4C5 (BioGRID) [PMID 30804502]; H4C6 (BioGRID) [PMID 30804502]; H4C8 (BioGRID) [PMID 30804502]; H4C9 (BioGRID) [PMID 30804502]; HDAC5 (BioGRID) [PMID 21081666]; HDAC6 (BioGRID) [PMID 35676659]; HDLBP (BioGRID) [PMID 36244648]; HEXIM1 (BioGRID) [PMID 29845934]; HIF1A (BioGRID) [PMID 17967866]; HMGA1 (IntAct/BioGRID) [PMID 18850631]; HMGA2 (BioGRID) [PMID 18850631]; HNRNPA0 (BioGRID) [PMID 22939629]; HNRNPA1 (BioGRID) [PMID 22446626, 22863883, 22939629, 25324306, 26344197, 34079125].
PTBP1 interacts with HNRNPA2B1 (BioGRID) [PMID 22863883, 22939629]; HNRNPA3 (BioGRID) [PMID 22939629, 26344197]; HNRNPAB (IntAct/BioGRID) [PMID 22365833]; HNRNPD (IntAct/BioGRID) [PMID 22365833, 22863883, 22939629, 26344197]; HNRNPDL (BioGRID) [PMID 22939629]; HNRNPF (BioGRID/HPRD) [PMID 11003644, 35831314]; HNRNPH1 (BioGRID/HPRD) [PMID 11003644, 35831314]; HNRNPK (BioGRID) [PMID 10772858, 22939629, 26344197]; HNRNPL (BIND/BioGRID/HPRD) [PMID 9563502, 10772858, 22939629, 26344197, 35271311]; HNRNPLL (BioGRID) [PMID 34133714]; HNRNPU (BioGRID) [PMID 22863883, 22939629]; HSD17B10 (IntAct/BioGRID) [PMID 26344197, 29128334]; HSPA5 (BioGRID) [PMID 26344197, 36042349]; HSPA9 (BioGRID) [PMID 26344197]; HSPB1 (BioGRID) [PMID 26344197]; HTATSF1 (BioGRID) [PMID 22939629]; HULC (BioGRID) [PMID 32572027]; IGF2BP1 (IntAct/BioGRID) [PMID 19029303, 35271311]; IGF2BP2 (BioGRID) [PMID 29395067]; IGF2BP3 (BioGRID) [PMID 35031058]; IKZF1 (BioGRID) [PMID 35583604]; IKZF3 (BioGRID) [PMID 35583604]; IL7R (BioGRID) [PMID 23151878]; ILF2 (BioGRID) [PMID 22863883]; IQGAP1 (BioGRID) [PMID 22863883].
PTBP1 interacts with ISG15 (BioGRID) [PMID 16009940]; ITFG1 (BioGRID) [PMID 25437307]; ITGA4 (BioGRID) [PMID 22623428]; JUN (IntAct) [PMID 25609649]; KAT6A (BioGRID) [PMID 36180891]; KCTD9 (BioGRID) [PMID 36055981]; KHSRP (BioGRID) [PMID 35831314]; KIF14 (BioGRID) [PMID 31586073]; KIF20A (BioGRID) [PMID 31586073]; KRT17 (BioGRID) [PMID 29859926]; LGALS9 (BioGRID) [PMID 31995728]; LGR4 (BioGRID) [PMID 24639526]; LIN28A (IntAct/BioGRID) [PMID 34133714, 34816099]; LINC00624 (BioGRID) [PMID 36252997]; LINC00839 (BioGRID) [PMID 30631154]; LINC01554 (BioGRID) [PMID 30809309]; LRRC31 (BioGRID) [PMID 33005030]; LRRK2 (IntAct) [PMID 31046837]; MAB21L2 (IntAct/BioGRID) [PMID 30833792]; MALAT1 (BioGRID) [PMID 28973437]; MAP1LC3A (IntAct) [PMID 20562859]; MAP1LC3B (IntAct) [PMID 20562859]; MAPT (IntAct) [PMID 26269332, 35063084]; MARK4 (BioGRID) [PMID 25578778]; MATR3 (IntAct/BioGRID) [PMID 26496610, 29511296, 29884807].
PTBP1 interacts with MAU2 (BioGRID) [PMID 31010829]; MCM2 (BioGRID) [PMID 25963833]; MDM2 (BioGRID) [PMID 24798327]; MED10 (IntAct) [PMID 15175163]; MED12 (BioGRID) [PMID 27684187]; MED19 (IntAct) [PMID 15175163]; MED29 (IntAct) [PMID 15175163]; MED9 (BioGRID) [PMID 27684187]; METTL14 (IntAct/BioGRID) [PMID 29507755]; METTL3 (IntAct/BioGRID) [PMID 29507755]; MEX3C (IntAct) [PMID 22863774]; MIR1-1 (BioGRID) [PMID 28431233]; MIR1-2 (BioGRID) [PMID 28431233]; MIR106A (BioGRID) [PMID 28431233]; MIR106B (BioGRID) [PMID 28431233]; MIR107 (BioGRID) [PMID 28431233]; MIR10B (BioGRID) [PMID 28431233]; MIR122 (BioGRID) [PMID 28431233]; MIR128-1 (BioGRID) [PMID 28431233]; MIR128-2 (BioGRID) [PMID 28431233]; MIR138-1 (BioGRID) [PMID 28431233]; MIR138-2 (BioGRID) [PMID 28431233]; MIR140 (BioGRID) [PMID 28431233]; MIR141 (BioGRID) [PMID 28431233]; MIR143 (BioGRID) [PMID 28431233].
PTBP1 interacts with MIR145 (BioGRID) [PMID 28431233]; MIR155 (BioGRID) [PMID 28431233]; MIR15A (BioGRID) [PMID 28431233]; MIR15B (BioGRID) [PMID 28431233]; MIR16-1 (BioGRID) [PMID 28431233]; MIR16-2 (BioGRID) [PMID 28431233]; MIR17 (BioGRID) [PMID 28431233]; MIR18A (BioGRID) [PMID 28431233]; MIR18B (BioGRID) [PMID 28431233]; MIR199A1 (BioGRID) [PMID 28431233]; MIR199A2 (BioGRID) [PMID 28431233]; MIR19A (BioGRID) [PMID 28431233]; MIR19B1 (BioGRID) [PMID 28431233]; MIR19B2 (BioGRID) [PMID 28431233]; MIR200A (BioGRID) [PMID 28431233]; MIR200B (BioGRID) [PMID 28431233]; MIR200C (BioGRID) [PMID 28431233]; MIR205 (BioGRID) [PMID 28431233]; MIR206 (BioGRID) [PMID 28431233]; MIR20A (BioGRID) [PMID 28431233]; MIR20B (BioGRID) [PMID 28431233]; MIR21 (BioGRID) [PMID 28431233]; MIR214 (BioGRID) [PMID 28431233]; MIR221 (BioGRID) [PMID 28431233]; MIR222 (BioGRID) [PMID 28431233].
PTBP1 interacts with MIR25 (BioGRID) [PMID 28431233]; MIR29A (BioGRID) [PMID 28431233]; MIR29B1 (BioGRID) [PMID 28431233]; MIR29B2 (BioGRID) [PMID 28431233]; MIR29C (BioGRID) [PMID 28431233]; MIR31 (BioGRID) [PMID 28431233]; MIR34A (BioGRID) [PMID 28431233]; MIR34B (BioGRID) [PMID 28431233]; MIR34C (BioGRID) [PMID 28431233]; MIR363 (BioGRID) [PMID 28431233]; MIR429 (BioGRID) [PMID 28431233]; MIR451A (BioGRID) [PMID 28431233]; MIR7-2 (BioGRID) [PMID 28431233]; MIR7-3 (BioGRID) [PMID 28431233]; MIR9-1 (BioGRID) [PMID 28431233]; MIR9-2 (BioGRID) [PMID 28431233]; MIR9-3 (BioGRID) [PMID 28431233]; MIR92A1 (BioGRID) [PMID 28431233]; MIR92A2 (BioGRID) [PMID 28431233]; MIR93 (BioGRID) [PMID 28431233]; MIR98 (BioGRID) [PMID 28431233]; MIRLET7A1 (BioGRID) [PMID 28431233]; MIRLET7A2 (BioGRID) [PMID 28431233]; MIRLET7A3 (BioGRID) [PMID 28431233]; MIRLET7B (BioGRID) [PMID 28431233].
PTBP1 interacts with MIRLET7C (BioGRID) [PMID 28431233]; MIRLET7D (BioGRID) [PMID 28431233]; MIRLET7E (BioGRID) [PMID 28431233]; MIRLET7F1 (BioGRID) [PMID 28431233]; MIRLET7F2 (BioGRID) [PMID 28431233]; MIRLET7G (BioGRID) [PMID 28431233]; MIRLET7I (BioGRID) [PMID 28431233]; MOV10 (IntAct/BioGRID) [PMID 22658674, 30833792]; MRE11 (BioGRID/HPRD) [PMID 11060040, 35831314]; MSX2 (BioGRID) [PMID 35356984]; MTHFD1 (BioGRID) [PMID 35831314]; MYC (IntAct/BioGRID) [PMID 21150319, 29467282, 35013218, 36424410, 36635500]; MYCN (BioGRID) [PMID 35013218]; NAPA (IntAct) [PMID 28877994]; NAPG (IntAct) [PMID 28877994]; NAT2 (IntAct/BioGRID) [PMID 30021884]; NCBP1 (IntAct) [PMID 32960270]; NCBP2 (IntAct) [PMID 32960270]; NCL (BioGRID) [PMID 22939629]; NDN (IntAct/BioGRID) [PMID 32529326]; NDUFV3 (BioGRID) [PMID 34133714]; NEDD4L (BioGRID) [PMID 35964538]; NELFB (BioGRID) [PMID 22863883]; NGB (BioGRID) [PMID 31405213]; NHLRC2 (BioGRID) [PMID 31594818].
PTBP1 interacts with NKX2-1 (BioGRID) [PMID 28192407]; NONO (BioGRID) [PMID 17507659]; NOS2 (BioGRID) [PMID 23438482]; NOTCH1 (IntAct/BioGRID) [PMID 23022380]; NPM1 (IntAct/BioGRID) [PMID 16376875]; NR2C2 (BioGRID) [PMID 30463901]; NR4A1 (BioGRID) [PMID 33087562]; NTRK1 (BioGRID) [PMID 25921289]; NUDCD2 (BioGRID) [PMID 32665550]; NUDT21 (BioGRID/HPRD) [PMID 11060040, 35831314]; NXF1 (BioGRID) [PMID 22658674]; OAS3 (IntAct/BioGRID) [PMID 30833792]; OBSL1 (BioGRID) [PMID 24711643]; OGT (BioGRID) [PMID 32994395]; OTUB2 (BioGRID) [PMID 30662561]; PAGE4 (BioGRID) [PMID 32698014]; PAK4 (IntAct) [PMID 29100370]; PARK7 (IntAct) [PMID 24947010]; PCBP1 (IntAct/BioGRID/HPRD) [PMID 16713569, 26344197, 27684187]; PCBP2 (BioGRID/HPRD) [PMID 10772858]; PCBP3 (IntAct/BioGRID) [PMID 16713569, 34133714]; PCDH7 (BioGRID) [PMID 36762613]; PCF11 (BioGRID) [PMID 35831314]; PDHA1 (IntAct/BioGRID) [PMID 26344197, 29128334]; PDHB (BioGRID) [PMID 26344197].
PTBP1 interacts with PHB1 (BioGRID) [PMID 27025967]; PHB2 (BioGRID) [PMID 26344197]; PHGDH (IntAct) [PMID 28877994]; PIH1D1 (BioGRID) [PMID 28515276]; PLEKHA4 (BioGRID) [PMID 31091453]; PLEKHA7 (IntAct) [PMID 28877994]; PNPT1 (BioGRID) [PMID 22939629]; PPP1CA (BioGRID) [PMID 29669786]; PPP1R12A (BioGRID) [PMID 35831314]; PRC1 (BioGRID) [PMID 31586073]; PRKACA (HPRD) [PMID 12851456]; PRKN (BioGRID) [PMID 32929329, 35256949, 35509820, 35987950]; PRMT1 (BioGRID) [PMID 34728620]; PRPF40A (BioGRID) [PMID 34133714]; PRPF8 (BioGRID/HPRD) [PMID 11060040, 28515276]; PSMA3 (BioGRID) [PMID 22079093]; PSMD14 (BioGRID) [PMID 30745168]; PTBP2 (IntAct/BioGRID) [PMID 31515488, 34133714]; PTBP3 (IntAct/BioGRID) [PMID 22575643, 34133714]; PTPRC (BIND) [PMID 16001081]; PXN (BIND) [PMID 15163412]; QARS1 (BioGRID) [PMID 22863883]; QKI (IntAct/BioGRID/HPRD) [PMID 16713569, 22365833, 34133714]; RAB1A (BioGRID) [PMID 22939629]; RAB2A (BioGRID) [PMID 26344197].
PTBP1 interacts with RAF1 (BioGRID) [PMID 36244648]; RANGAP1 (BioGRID) [PMID 26344197]; RARA (BioGRID) [PMID 16376875]; RAVER1 (HPRD) [PMID 11724819]; RBFOX2 (IntAct/BioGRID) [PMID 22365833]; RBM10 (IntAct/BioGRID) [PMID 22365833, 26871637, 34133714]; RBM39 (BioGRID) [PMID 28302793]; RBM45 (IntAct/BioGRID) [PMID 26979993]; RBX1 (BioGRID) [PMID 30349055]; RC3H1 (BioGRID) [PMID 30209976]; RC3H2 (BioGRID) [PMID 30209976]; RCHY1 (BioGRID) [PMID 34091597]; RECQL4 (BioGRID) [PMID 29229926]; RHOB (BioGRID) [PMID 31871319]; RHOBTB1 (BioGRID) [PMID 31871319]; RHOC (BioGRID) [PMID 31871319]; RHOG (BioGRID) [PMID 31871319]; RIGI (BioGRID) [PMID 32513696]; RIN3 (BioGRID) [PMID 32552912]; RIOK1 (BioGRID) [PMID 21081503]; RNF113A (BioGRID) [PMID 35819319]; RNF2 (BioGRID) [PMID 24457600]; RNF4 (BioGRID) [PMID 29180619]; RNF43 (BioGRID) [PMID 35676246]; RORA (BioGRID) [PMID 23208419].
PTBP1 interacts with RPA1 (BioGRID) [PMID 24332808]; RPA2 (BioGRID) [PMID 24332808]; RPA3 (BioGRID) [PMID 24332808]; RPL36 (BioGRID) [PMID 22939629]; RPN1 (IntAct) [PMID 28877994]; RPRD1B (IntAct) [PMID 28877994]; RPS27 (BioGRID) [PMID 22863883]; RPS7 (BioGRID) [PMID 22939629]; RPSA (IntAct/BioGRID) [PMID 22863883, 28877994]; RPTOR (BioGRID) [PMID 25940091]; RRBP1 (IntAct/BioGRID) [PMID 28877994, 35831314]; RRP1B (IntAct) [PMID 20926688]; RSPRY1 (IntAct) [PMID 28877994]; RUFY1 (BioGRID) [PMID 36282215]; SAFB (IntAct) [PMID 28877994]; SAP25 (BioGRID) [PMID 16449650]; SAR1A (BioGRID) [PMID 26344197]; SCARNA22 (BioGRID) [PMID 22751105]; SDC4 (IntAct) [PMID 28877994]; SEC13 (IntAct) [PMID 28877994]; SEC23A (IntAct) [PMID 28877994]; SEC23B (IntAct) [PMID 28877994]; SEC24C (IntAct) [PMID 28877994]; SEH1L (IntAct) [PMID 28877994]; SEMA7A (IntAct) [PMID 28877994].
PTBP1 interacts with SEPHS1 (IntAct) [PMID 28877994]; SEPTIN2 (IntAct) [PMID 28877994]; SEPTIN7 (IntAct) [PMID 28877994]; SERPINB5 (BioGRID) [PMID 34133714]; SERPINH1 (IntAct) [PMID 28877994]; SET (IntAct) [PMID 28877994]; SETD1A (IntAct) [PMID 28877994]; SF1 (IntAct) [PMID 28877994]; SFPQ (IntAct/BioGRID/HPRD) [PMID 8449401, 10653975, 11060040, 11514619, 15975576, 17507659 and 2 more]; SGF29 (IntAct) [PMID 28877994]; SGTA (IntAct) [PMID 28877994]; SH3GL1 (IntAct) [PMID 28877994]; SH3KBP1 (IntAct) [PMID 28877994]; SHKBP1 (IntAct) [PMID 28877994]; SIPA1L3 (IntAct) [PMID 28877994]; SLBP (IntAct) [PMID 28877994]; SLC3A2 (BioGRID) [PMID 26344197]; SLFN11 (BioGRID) [PMID 33536335]; SMARCAD1 (BioGRID) [PMID 21549307]; SMC2 (HPRD) [PMID 11060040]; SMN1 (IntAct) [PMID 28877994]; SMN2 (IntAct) [PMID 28877994]; SMTN (IntAct) [PMID 28877994]; SNAI1 (BioGRID) [PMID 29331416]; SNCA (BioGRID) [PMID 36634849].
PTBP1 interacts with SNRNP40 (BioGRID) [PMID 37689310]; SNRNP70 (IntAct/BioGRID) [PMID 28877994, 29802200]; SNRPA (IntAct/BioGRID/HPRD) [PMID 16189514, 17507659, 22365833, 25416956, 31515488, 34133714]; SNW1 (IntAct) [PMID 20467437, 28877994]; SNX9 (IntAct) [PMID 28877994]; SORBS1 (IntAct) [PMID 28877994]; SORBS2 (IntAct) [PMID 28877994]; SOX2 (BioGRID) [PMID 21280222]; SPINT1 (IntAct) [PMID 28877994]; SPOP (BioGRID) [PMID 32905556]; SPTAN1 (IntAct/BioGRID) [PMID 22863883, 28877994]; SPTBN1 (IntAct) [PMID 28877994]; SQSTM1 (IntAct) [PMID 28877994]; SRC (IntAct) [PMID 28877994]; SRPK2 (IntAct/BioGRID) [PMID 23602568]; SRRM1 (BioGRID) [PMID 16159877]; SRRM2 (IntAct) [PMID 28877994]; SRRT (IntAct) [PMID 28877994]; SRSF3 (BioGRID) [PMID 34133714]; SRSF5 (BioGRID) [PMID 22939629]; SSR1 (IntAct) [PMID 28877994]; STAP2 (BioGRID) [PMID 35831314]; STAU1 (BioGRID) [PMID 30948266]; STK4 (IntAct) [PMID 23386615]; STOML2 (IntAct/BioGRID) [PMID 26344197, 28877994].
PTBP1 interacts with STON2 (IntAct) [PMID 28877994]; SUMO2 (BioGRID) [PMID 32786267]; SUZ12 (BioGRID) [PMID 24457600]; TARDBP (IntAct/BioGRID) [PMID 20020773, 32814053]; TIMM13 (BioGRID) [PMID 26344197]; TIPARP (BioGRID) [PMID 35439318]; TJP1 (BioGRID/HPRD) [PMID 11060040, 35831314]; TMEM177 (BioGRID) [PMID 22939629]; TMPO (BioGRID) [PMID 28902428]; TOMM70 (BioGRID) [PMID 26344197]; TOR2A (BioGRID) [PMID 34508303]; TRAK1 (BioGRID) [PMID 34133714]; TRIM25 (IntAct/BioGRID) [PMID 22810585, 29117863]; TRIM31 (BioGRID) [PMID 34650049]; TRIM37 (BioGRID) [PMID 33194618]; TRIM50 (BioGRID) [PMID 28431233]; TRIM67 (BioGRID) [PMID 36215168]; TRIP4 (BioGRID) [PMID 27684187]; TUFM (BioGRID) [PMID 26344197]; U2AF1 (HPRD) [PMID 11060040]; U2AF2 (BioGRID/HPRD) [PMID 11060040, 26641092, 35831314]; UBC (BioGRID) [PMID 16196087]; UBE2I (BioGRID) [PMID 34133714]; UBE2L6 (BioGRID) [PMID 27684187]; UBE2M (BioGRID) [PMID 28581483].
PTBP1 interacts with UBE3C (BioGRID) [PMID 30503554]; UBLCP1 (BioGRID) [PMID 35831314]; UBQLN2 (BioGRID) [PMID 30442662]; UFL1 (BioGRID) [PMID 32807901]; USP11 (BioGRID) [PMID 33567341]; USP36 (BioGRID) [PMID 35964538]; VCAM1 (IntAct/BioGRID) [PMID 19738201, 22623428]; VCP (BioGRID) [PMID 35562734]; VIRMA (BioGRID) [PMID 29507755]; VRK1 (BioGRID) [PMID 28927264]; WDR5 (BioGRID) [PMID 33022573]; WDR76 (BioGRID) [PMID 31353912]; WWP2 (BioGRID) [PMID 31048545]; YAP1 (BioGRID) [PMID 25796446]; YBX1 (IntAct/BioGRID) [PMID 22863883, 25497084]; YBX3 (BioGRID) [PMID 22863883]; YWHAZ (IntAct) [PMID 15161933]; ZC3H18 (BioGRID) [PMID 29298432]; ZC3H8 (BioGRID) [PMID 34133714]; ZFP36L2 (BioGRID) [PMID 29449217]; ZMIZ1 (BioGRID) [PMID 34508303]; ZMIZ1-AS1 (BioGRID) [PMID 34508303]; ZMYM2 (IntAct/HPRD) [PMID 15975576]; ZNRD2 (HPRD) [PMID 16713569]; ZRANB1 (BioGRID) [PMID 35944360].
PTBP1 is in a complex with CAPRIN1 (CORUM) [PMID 11060040]; CLP1 (CORUM) [PMID 11060040]; CPSF3 (CORUM) [PMID 11060040]; CPSF6 (CORUM) [PMID 11060040]; CPSF7 (CORUM) [PMID 11060040]; DHX16 (CORUM) [PMID 11060040]; ERCC3 (CORUM) [PMID 11060040]; GTF2H4 (CORUM) [PMID 11060040]; HNRNPF (CORUM) [PMID 11003644]; HNRNPH1 (CORUM) [PMID 11003644]; KHSRP (CORUM) [PMID 11003644]; MRE11 (CORUM) [PMID 11060040]; NUDT21 (CORUM) [PMID 11060040]; PCF11 (CORUM) [PMID 11060040]; PTBP2 (CORUM) [PMID 11003644]; SFPQ (CORUM) [PMID 11060040]; TJP1 (CORUM) [PMID 11060040]; U2AF1 (CORUM) [PMID 11060040]; U2AF2 (CORUM) [PMID 11060040].